Gene list: PMC3676112 F7
Species: Homo sapiens
Database: Enrichr library PFOCR Pathways 2023
Study: PMC3676112
Set type: genes read from a pathway figure of a published paper
Resource: https://pfocr.wikipathways.org/

Genes (24):
- BRAF (B-Raf proto-oncogene, serine/threonine kinase)
- EEF1G (eukaryotic translation elongation factor 1 gamma)
- EEF2 (eukaryotic translation elongation factor 2)
- EIF3G (eukaryotic translation initiation factor 3 subunit G)
- EIF3J (eukaryotic translation initiation factor 3 subunit J)
- EIF3J1
- EIF3J2
- EIF4B (eukaryotic translation initiation factor 4B)
- EIF4H (eukaryotic translation initiation factor 4H)
- EIF5B (eukaryotic translation initiation factor 5B)
- ETF1 (eukaryotic translation termination factor 1)
- MTOR (mechanistic target of rapamycin kinase)
- RHEB (Ras homolog, mTORC1 binding)
- RICTOR (RPTOR independent companion of MTOR complex 2)
- RPL17 (ribosomal protein L17)
- RPL17-PS8
- RPL3 (ribosomal protein L3)
- RPL9 (ribosomal protein L9)
- RPS13 (ribosomal protein S13)
- RPS14 (ribosomal protein S14)
- RPS27A (ribosomal protein S27a)
- RPS5 (ribosomal protein S5)
- TSC1 (TSC complex subunit 1)
- TSC2 (TSC complex subunit 2)
